GO term: xenobiotic detoxification by transmembrane export across the plasma membrane
Species: Bos taurus
Database: Gene Ontology annotations
Description: A process that reduces or removes the toxicity of a xenobiotic by exporting it outside the cell.
Identifier: GO:1990961
Parent terms: is a xenobiotic export from cell; is a export across plasma membrane; part of detoxification
Aspect: biological process
Evidence codes: IEA electronic annotation

Genes annotated directly: involved in, IEA (6):
RALBP1 SLC47A2 SLC17A3 SLC47A1 ABCG2 SLC67A1
